Organism: Homo sapiens
Source: Enrichr library Rare Diseases AutoRIF ARCHS4 Predictions
Set type: genes associated with a disease
Resource: https://amp.pharm.mssm.edu/geneshot/

Genes (200):
ABCC1 ACIN1 ACTN4 ADAR AKT1 ANAPC2 ANKRD52 AP3D1 APH1A ARHGEF11 ARHGEF2 ASXL1 ATP13A3 ATXN1L ATXN2L ATXN7L3 B4GALT5 BAG6 BAZ2A BCL3 BLTP2 BRD2 CALR CARM1 CCAR2
CCDC71 CERS2 CHMP4B CHPF2 CIC CMTR1 CNOT1 CNOT3 CPSF7 CTDSP2 CTSZ DCAF15 DHX37 DHX38 DIAPH1 DIDO1 DLST DNM2 DOT1L DUSP5 EHD1 EIF3B EIF4G1 ELF4 ELL
EPOP ERF FAM120A FBRS FLII FOSL2 FURIN GAK GANAB GATAD2A GCN1 GRAMD1A GRINA GRN HCFC1 HDLBP HELZ2 HIRA HNRNPL HNRNPUL1 HTT HUWE1 ICAM1 IER3 IGF2R
INCENP INPPL1 INTS1 ISY1-RAB43 KDM2A KDM5C KHNYN KHSRP KLF13 KMT2B LAMP1 LARP1 LASP1 LMNB1 LRRC59 MAFG MAN2B1 MAPKAPK2 MARK2 MGAT1 MGAT4B MINK1 MLEC MOGS MSC
MYH9 MYO9B N4BP1 NACC1 NCOR2 NFKB1 NFKB2 NOP9 NUCB1 NUMA1 OGFR PACSIN2 PATL1 PBX2 PCNX3 PFKFB3 PHRF1 PI4K2B PICALM PIM3 PLEKHM2 PLXNB2 POLR2A POM121 PPP6R1
PRKCSH PRPF19 PRPF8 PRRC2A PTBP1 PTPN1 RAB35 RAD23B RAPGEF1 RELB REXO1 RIPK1 RNF19B RPTOR RRBP1 SART1 SBF1 SBNO2 SCAF1 SDF4 SEC16A SEC61A1 SEPTIN9 SF1 SLC39A7
SLC4A2 SMCR8 SMG5 SNX9 SP1 SPSB1 SRC SRCAP SRRM2 STK24 SUPT6H SURF4 SYMPK SZRD1 TAF15 TAOK2 TATDN2 TBC1D2B TCF20 TGOLN2 TICAM1 TJP2 TLN1 TMEM127 TMEM259
TMEM63B TNFAIP2 TNIP1 TRAF1 TRAPPC10 TRIM25 TRIM28 TRIP10 TRIP12 TRRAP U2AF2 UBE2Z UBP1 UBR4 UBTF UPF1 USP12 VASP WDR1 WDR81 XAB2 ZC3H12A ZC3H7B ZDHHC5 ZNF592

Set: Pancreatic cancer
